Set: layer 5 of PrS
Species: Mus musculus (genes given as human orthologs)
Database: Harmonizome dataset Allen Brain Atlas Adult Mouse Brain Tissue Gene Expression Profiles
Set type: tissue
Association: gene-tissue associations by differential expression of gene across tissues
Measurement: gene expression by in situ hybridization

High expression (415):
LIPK LLPH CDH20 CC2D1B PABPC5 TRIB2 SETD4 ORC1 MRGPRX1 GZF1 NR3C2 TMEM200A RXFP1 MSR1 ZNF260 MGAM MRM2 TRPA1 IFT43 LOXL4 NDST3 LIPM ANTXR1 LCT NRP1
OSMR C17orf67 ICAM1 MIPOL1 TRMT9B DSG2 SPIB CAPN13 XRCC2 LYG1 BPIFA2 AP4E1 TMEFF1 NET1 EPHA6 ICA1 TRIM65 GPR161 HNRNPK TWF2 C21orf91 CEL FGF17 PUS7L PLA2G3
TRDMT1 CDS1 ALOX12B SYCE2 PIN4 RNF212 TRIAP1 RPL22 KCND1 ITGA5 LACC1 BHLHE40 EI24 SNX25 ANGPTL1 FGF21 PRRT4 CYP2F1 SLAMF1 INAVA RAG1 UNC5C ZBTB16 SHOC1 POU4F2
TMEM236 PDCD1LG2 MRPL1 C2CD4C CDC25C TCF4 EIF4A2 REM1 PDLIM5 CTSW KCNMB3 ATP7A PRRG4 PRADC1 LIPN KRT36 PTGES3L GKN2 PIRT ADNP NDST4 NEUROD6 DSC3 PTPRU MFSD2B
OR11L1 NNMT OR10A2 LXN PDE4A SLC25A46 CHL1 SHISA5 SYT1 MYO3A STON1 MTERF2 FGD5 BARX1 PPIF ERN2 CPLX3 GPR82 RIC1 ELFN1 ZC4H2 TLE1 PCSK5 FOSL2 SPARCL1
CD300LF SLC2A2 ZFP28 IL1R1 SLCO1A2 RGN MSRB2 PKHD1L1 TNFSF15 SEC11A LCN2 DGKG NEMP2 EIF3E MCM6 PLXNA3 MYADM FYB2 PTPRE DERL2 COX20 RNF4 NCALD TEKT5 CHP2
BZW2 PGGHG IL38 SPINT1 CEMIP CHRNA5 PGM2 CUZD1 GALNT7 ST6GALNAC3 FEN1 IL9R AAMDC SCAF11 XRCC3 LDB2 DTWD1 TRIM59 RAD21 SULF2 NGF C1QB SATB1 CYSLTR2 ECHDC2
HCN1 SLC11A1 KCNMB2 GABRA2 NABP1 DOK5 GLIS3 ELOVL7 GPR33 WDR19 ATF7 UGT1A1 BATF3 MLLT10 USP51 PAPLN EFCC1 GALE ROGDI CHMP2B LNX1 TOX DBNDD2 POLE4 PDLIM1
LRP4 SMYD5 RBBP4 FAM162B DHRS1 PARVG RSPO2 BANF2 PLPPR4 SMARCAD1 KIAA1217 CBLB OR1N2 SERPINI1 SALL1 BRD9 MAGEB5 DLX3 PPID STAC2 THBS1 PGM5 TMEM44 RNFT2 RGS12
STARD5 GPD2 PRSS12 CHCHD5 EIF4E SINHCAF ABCA12 IKZF5 SOBP CLOCK CCIN LMO4 SIMC1 ZBTB33 ATP10B PPP2R1B EPHA5 DCAF4 GPN1 NEU3 ACOT13 RRAS2 PLPP6 ZFPM2 ATP5F1D
SLC26A9 POP4 ETV1 TST SLC8A1 BMPER BPIFB2 MTMR1 WNT5B ZCCHC17 HS6ST3 SBF1 DLX4 MIS18BP1 ITIH4 RAPGEF5 TMEM221 JPH1 TLE3 KHDRBS3 TRPC4 SP110 ENTREP2 OR4D5 IPMK
CDK14 ATP9B RAB38 LSM11 GRIN1 SYT8 DKK1 AGK ADAMTS6 CD34 MRPS9 ZNF426 BCL6 TPPP KCTD13 APCS MOCS3 IL18R1 B4GALT3 EPHA7 NTS KRT8 PFKP E2F8 CIBAR1
TLE4 ZSCAN10 STAT4 MYSM1 PDE3B ARAP2 IFT70B GRP NDUFAF4 PARM1 ARG2 FBXL5 ARL13A NT5C2 RNF141 TRMT44 CD55 DIRAS2 REG3A FEZF2 HDAC2 METTL6 H2BC17 FAM167A RHPN2
DKK3 SNX11 MAGEH1 UBQLN3 STC2 NSL1 CYB561 VSIG2 UBXN2B POLQ IL13RA2 EPHX2 TRMT61A SASH1 GPR176 GBA2 UBE2W SLC46A2 SSTR4 SFRP5 NDUFAF8 GMNC DSC2 CDC25B HACL2
RNF43 THOP1 RXRG ANKRD1 MARCHF3 C9orf43 CEP57L1 POU5F2 MYBL1 INTS15 GDF7 GMEB1 LOC100505767 ZFP82 RLN3 IL7R DCAF6 CD14 DLG1 TMEM82 MED24 ST6GALNAC6 SEPTIN7 MS4A3 KCNG3
GPS2 SNTB1 TASOR HOGA1 FYCO1 PGM3 UBL7 OR56A4 RNF133 RSF1 CCDC122 ALDH1B1 ALOXE3 PAK1 THRB CDH8 ITPKA CLEC6A PPP1R18 ADCK1 DCAF5 CLRN1 FRAS1 GRIK4 GATD1
DNAH9 SGCD DUSP4 DDIT4L CHRAC1 PALLD ZKSCAN2 SEPTIN3 NR3C1 CCDC12 CASZ1 E2F1 CD69 TOP2B SLC4A7

Low expression (440):
OLIG3, C16orf54, BIRC5, CLCC1, AKR1D1, ANKRD2, POU2AF3, RPP21, SLC35D2, ZBTB7C, SFRP2, PLK3, INSL5, HACD4, AGPS, C10orf88, ACACB, UPK3B, ALKBH1, CD19, KATNBL1, CDR2, AVPR2, SLC22A3, SRMS,
GKAP1, RSU1, CCDC54, HMGCLL1, RPP30, MMP7, RAB39A, NAF1, HBP1, NCF4, RASSF2, PIK3C2A, TRPM1, DACH2, NUCB1, TAS2R16, CD5L, GCFC2, PEG10, COL2A1, ANKRD6, PRSS46P, GPR156, LRRC27, MPZL3,
RASSF6, SYNC, KRT18, HPCAL1, RAG2, ZC2HC1C, TMTC3, MCM4, LGR5, ADAMTS19, FAAP20, BCL2, PDE6B, SPATA18, PLPP4, LAT2, AURKB, DNAJC1, HACD1, EPO, MSLN, C5orf46, ACVR2B, TGFBR2, TAS2R60,
SEMA3D, CDC42BPG, ZMPSTE24, ACTR5, ZFAND2A, MORC4, ASF1B, COL9A1, CXCL3, ATG9B, BBOX1, PDE8A, CNTLN, SUCNR1, LMX1B, TICRR, PHOX2A, TAS2R38, ZNF627, HAUS4, PAFAH1B3, MED19, CTSK, GJA8, NSUN6,
VAV1, PHOSPHO2, RAB37, CFAP54, SDCBP2, CCDC182, PDP2, CRPPA, BLTP2, LGALS9B, FGGY, UTS2R, LYRM9, FMNL3, TCF21, ZDHHC19, ZNF618, RPS6KA6, PGPEP1L, MICAL3, ALKBH3, RIOK1, ANO2, TBC1D10C, SH2B2,
OR13C8, NAA80, PPP2R2B, ZNF3, DDX60, EIF3F, STX2, ESRP1, ZNF526, CST8, SPDYA, HOXB6, STEAP1, DMRTA1, SULT6B1, CDKAL1, LOC101929469, LRCH1, SLC1A6, SLC25A25, UFSP1, NUBP2, HSD17B2, SLC20A2, LGALS3,
ELF3, TMCC2, GIMAP4, MMP15, CARD9, ACTL6A, ZNF598, FAM227B, CYP2U1, BMX, CHODL, CRYZ, CMC2, PUDP, PLA2G10, BCHE, TMPRSS5, DCLRE1C, RASA2, RLBP1, PODNL1, CCNDBP1, ANXA13, DENND2C, TMEM171,
CD320, CABCOCO1, ASPN, P2RY13, ALPG, HPSE2, C1orf115, CCL1, MOSPD1, MAST4, CTDP1, MRPS25, LMCD1, TBX2, MUSK, PMEPA1, SPN, PRKAB1, TMED6, PATL1, DDB2, ALS2, IDO1, CYB5D1, DERL3,
GLB1L3, RC3H1, SULT1C3, TMUB1, AKR1B1, C1orf198, GNMT, ZNF462, NAPEPLD, DMRT3, CYP2C18, MTNAP1, KCP, ARL10, EXPH5, FAM170B, CHIA, HTR7, FADS2, FAT1, FAM174C, HTATIP2, PTGR1, ACAP1, C2orf68,
SLC6A19, BICRA, ATP11A, TFPI, ZNF266, CABP2, SPTSSB, PAWR, SAXO4, LIMD1, CFAP58, KERA, TAS2R46, LHFPL3, HMGCS2, CBLN4, CAPN5, STAT2, POLK, FOSL1, LEO1, RCC2, MBIP, F10, MTUS2,
TYW3, ZDHHC22, WWP2, ZFHX4, ALOX5, MYCBPAP, HAPSTR1, COA4, TCAIM, GNB3, ACACA, XIRP2, DNAJC19, GRHL2, PLAAT1, TMEM260, ARHGAP10, DNAJC25, TNK1, ELP3, NOC3L, SLC28A1, MRPL41, ZBTB24, MICALL2,
SLC4A1, CCNE2, EHHADH, SUSD2, BTN1A1, GUCD1, CKLF, STEAP3, WEE2, AKR1B10, DDX3Y, SMPD2, AGRN, GARIN5A, RNF222, SLC61A1, ITGB1BP1, IL17RC, MKNK2, FADS3, PITPNM3, PCBD2, CDC20, ARMC3, PTRHD1,
CCL11, TBX15, OAS1, SKIC3, DCK, ASB5, TP53I13, CRTAP, MORC2, CDK20, HSPB2, SESN3, NEK5, RRAD, ELAC2, NMB, ZBTB41, IFNLR1, CIMAP1D, TNN, NEGR1, UBL4A, SPRYD4, GTF2IRD1, PNP,
KBTBD3, CETN3, CRYBG2, YTHDC1, LSG1, C17orf58, SOS1, MRGPRX3, CCDC61, SCPEP1, HEBP2, HJV, KDM5D, ADGRF5, RAB44, MAP3K19, ABCC6, COL15A1, LSM3, GPR143, CLEC18B, TMEM266, CPN1, SLC5A6, NCAPG,
LIN9, ATXN7L2, OR2T6, CDC42EP5, AMER1, ERI2, ANKUB1, SPP1, RADIL, KRT26, POLD4, HMOX1, EAF2, CNGA2, SCUBE3, NHS, ZBTB49, RHBDF2, NDUFAF1, GUCY2D, HCAR2, LGALS8, METTL24, KNSTRN, CEP41,
RGS6, CLEC4D, SIRT4, MRGPRG, TAFA5, PIK3AP1, TBXAS1, KCNH2, CASP2, SUPT3H, BCL2L12, TEKTL1, EVX1, TLN2, SARDH, GPR157, PIGF, TNIP3, METRN, PRKCSH, ACSL5, F5, PRRC2C, KIF15, ARRDC2,
ERCC8, PARD6G, GREM1, PGRMC2, DCAF10, SMARCA2, LCTL, TAPBP, MCCC1, EIF2B3, C22orf23, TRIM39, TMEM185A, TRPM5, GPR153, FFAR4, PTCHD1, DERA, TLX2, PLCH1, DRAM2, UPK1B, GPR180, PARP16, TLE2,
PTS, FCN1, RNF224, ARVCF, EIF2AK1, PKD2L2, TMEM53, IFIT1, FIBP, SLC67A2, HIBCH, FAM216B, CREB3L1, FBLN7, CIB2
